Organism: Mus musculus
Source: PathWhiz, Enrichment Map gene sets
Note: members projected from human orthologs

Genes (8):
Gnaq, Gnb1, Gng2, Hrh1, Itpr1, Nfkb1, Plcb1, Prkcb

Pathway: Meclizine H1-Antihistamine Action
Identifier: PW059891
